Organism: Homo sapiens
Source: DSigDB
Evidence: text mining of abstracts

Genes named with it (1):
- MAOB (monoamine oxidase B): PMID 21832987, 21832987, 24220688, 19811894, 22365943, 22365943

Compound: METHAQUALONE
